# GOMF_3_5_DNA_HELICASE_ACTIVITY

Organism: Mus musculus
Source: MSigDB 2026.2.Mm, GO molecular function

3'-5' DNA helicase activity

Members (21):
Xrcc5, Mcm5, Mcm8, Helq, Mcm6, Recql5, Dhx9, Blm, Ruvbl1, Wrn, Ascc3, Ercc3, Mcm2, Xrcc6, Mcm9, Hfm1, Fbh1, Nav2, Recql, Fancm, Recql4

Exact source: GO:0043138
